acetolactate synthase activity
Homo sapiens, Gene Ontology annotations

Catalysis of the reaction: H+ + 2 pyruvate = (2S)-2-acetolactate + CO2. Can also convert 2-oxobutanoate and pyruvate to (S)-2-ethyl-2-hydroxy-3-oxobutanoate.

Identifier: GO:0003984
Parent terms: is a transketolase or transaldolase activity
Aspect: molecular function
Evidence codes: IBA biological aspect of ancestor

Genes annotated directly (1):
- HACL2 (2-hydroxyacyl-CoA lyase 2): enables, IBA
